lymphatic endothelial cell migration
Sus scrofa, Gene Ontology annotations

The orderly movement of a lymphatic endothelial cell from one site to another in the wall of a lymphatic vessel.

Identifier: GO:1904977
Parent terms: is a endothelial cell migration; part of lymph vessel morphogenesis
Aspect: biological process
Evidence codes: IEA electronic annotation

Genes annotated directly (1):
- LGALS8 (galectin 8): involved in, IEA
